macromolecule methylation
Mus musculus, Gene Ontology annotations

The covalent attachment of a methyl residue to one or more monomeric units in a polypeptide, polynucleotide, polysaccharide, or other biological macromolecule.

Identifier: GO:0043414
Parent terms: is a methylation; is a macromolecule modification
Child terms with annotated genes: RNA methylation (69); protein methylation (56)
Aspect: biological process
Evidence codes: ISO sequence orthology

Genes annotated directly (2):
- Comt (catechol-O-methyltransferase): involved in, ISO
- Slc25a26 (solute carrier family 25 (mitochondrial carrier, phosphate carrier), member 26): acts upstream of, ISO

Further genes annotated to more specific terms (122):
Mettl22, Larp7, Trmt13, Fam98b, Fbl, Btg2, Ntmt2, Pcmt1, Tfb2m, Spout1, Mettl2, Aspscr1, Kmt2a, Mettl21c, Trmt10a, Setd3, Mepce, Lcmt2, Smyd2, Prmt3, Mettl3, Eef2kmt, Mettl5, Trmt6, Trmt10c,
Atpsckmt, Tfb1m, Mettl16, Rbm15b, Nsun6, Gtpbp3, Trmt10b, Thumpd2, Rnmt, Ramacl, Ftsj1, Ntmt1, Kmt5a, Trmt1, Zcchc4, Carm1, Eef1akmt2, Trmt44, Mettl18, Trmt112, Tgs1, Eef1akmt1, Rbm15, Mrm2, Nsun5,
Alkbh8, Setd7, Trmt61a, Ilf3, Icmt, Gspt1, Mettl14, Wdr5, Trmt9b, Wdr4, Mtr, Tyw2, Ehmt1, Snrpd3, Ftsj3, Mrm3, Fdxacb1, Prmt1, Gm15222, Emg1, Trmt5, Fbll1, Hsd17b10, Btg1, Prdm12,
Vcp, Nop2, Trmo, Thada, Dalrd3, Nsun4, Nsun2, Setd6, Bhmt, Trmt1l, Bud23, Antkmt, Ndufaf7, Gnmt, Wdr6, Henmt1, Mettl6, Eef1akmt3, Lcmt1, Thumpd3, Dimt1, Prmt7, Prmt5, Etf1, Bcdin3d,
Mrm1, Rab6a, Nsun3, Rab3b, Fam98a, Mettl8, Ehmt2, Tyw3, Ramac, Setd2, Prmt8, Sars1, Prdm1, Vcpkmt, Rab3d, Akt1, Trdmt1, Mettl1, Snrpb, Camkmt, Tarbp1, Mettl15
